Organism: Saccharomyces cerevisiae S288C
Source: Alliance of Genome Resources disease annotations
Evidence codes: IEA electronic annotation

Associated genes (1):
- NOP13 (Nop13p): implicated via orthology, IEA based on HNRNPA1 (Hsa)

Disease: distal myopathy 3
A distal myopathy that is characterized by adult onset of slowly progressive distal muscular weakness and atrophy affecting the upper and lower limbs, leading to difficulties using the hands and walking difficulties and that has significant linkage to 2 distinct regions on chromosomes 8p22-q11 and 12q13-q22 and that has material basis in heterozygous mutation in the HNRNPA1 gene on chromosome 12q13.
Identifier: DOID:0111189
Synonyms: distal muscular dystrophy 3; distal myopathy type 3; FINNISH UPPER LIMB-ONSET DISTAL MYOPATHY; MPD3
Parent terms: is a autosomal dominant disease; is a distal myopathy
